DNA ligase IV complex
Xenopus tropicalis, Gene Ontology annotations

A eukaryotically conserved protein complex that contains DNA ligase IV and is involved in DNA repair by non-homologous end joining; in addition to the ligase, the complex also contains XRCC4 or a homolog, e.g. Saccharomyces Lif1p.

Identifier: GO:0032807
Synonyms: DNA ligase IV-XRCC4 complex
Parent terms: is a nonhomologous end joining complex; is a nuclear protein-containing complex
Aspect: cellular component
Evidence codes: IBA biological aspect of ancestor

Genes annotated directly (3):
- nhej1 (non-homologous end joining factor 1): part of, IBA
- lig4 (ligase IV, DNA, ATP-dependent): part of, IBA
- xrcc4 (X-ray repair complementing defective repair in Chinese hamster cells 4): part of, IBA
